Organism: Homo sapiens
Source: miEAA, miRBase Seed family mature

microRNAs (1):
- hsa-miR-4709-3p

microRNA set: UGAAGAG
